Organism: Homo sapiens
Source: Enrichr library Rare Diseases GeneRIF ARCHS4 Predictions
Set type: genes associated with a disease
Resource: https://www.ncbi.nlm.nih.gov/gene/about-generif

Genes (200):
ABCD1, ABTB1, ACSL1, ADA2, ADAM8, ADGRE2, ADGRE5, ALOX5, AMPD3, ANXA11, AOAH, AP5B1, APOBR, AQP9, ARAP1, ARHGAP27, ARHGAP30, ARHGAP4, ARRB2, BCL3, BCL6, C1QA, C1QC, C3AR1, C5AR1,
CCR1, CCR5, CD14, CD163, CD300LB, CD4, CD68, CEBPB, CHST15, CMKLR1, CREG1, CSF1R, CSF2RB, CTDSP1, CTSB, CTSD, CTSH, CTSS, CTSZ, CXCL16, CYBA, CYBB, CYTH1, CYTH4, DOK3,
EFHD2, EHBP1L1, EHD1, ELF4, ELL, EMILIN2, FCER1G, FCGR2C, FCGR3A, FCGRT, FERMT3, FGR, FMNL1, FURIN, GAA, GAK, GBP2, GMIP, GNAI2, GPSM3, GRINA, GRK2, GRN, HCK, HCLS1,
HK3, HLA-A, HLA-B, HLA-E, IFI30, IFNGR2, IGF2R, IL10RA, IL13RA1, IL17RA, IL4R, IL6R, ITGAM, ITGAX, ITM2B, KCNQ1, LAMP1, LAPTM5, LGALS9, LILRA6, LILRB2, LILRB3, LILRB4, LITAF, LRP10,
LRRC25, LYN, MAN2B1, MAP3K11, MAPKAPK2, MGAT1, MOB3C, MPEG1, MVP, MYO1F, MYO9B, NADK, NBEAL2, NCF1, NCF1B, NCF1C, NCF2, NCF4, NCKAP1L, NFAM1, NINJ1, NLRC4, NOD2, NPL, NUCB1,
OGFR, OSCAR, PARP10, PIK3AP1, PIK3R5, PILRA, PLBD1, PLCB2, PLEKHO1, PLEKHO2, PPM1M, PPP1R18, PRKCD, PSAP, PTAFR, PTPRJ, RAB5C, RAPGEF1, RELB, RHOG, RIN3, RNF19B, RPS6KA1, RXRA, SBNO2,
SECTM1, SH3BP1, SIGLEC1, SIGLEC9, SIRPA, SLC11A1, SLC15A3, SLC43A2, SLC7A7, SLCO2B1, SMAP2, SPI1, SQOR, STAB1, STAT6, STK40, STX11, STXBP2, TAP1, TBC1D2B, TBXAS1, TCIRG1, TEP1, TGFB1, THEMIS2,
TLN1, TLR2, TLR4, TLR8, TMBIM1, TMEM127, TNFAIP2, TNFRSF14, TNFRSF1A, TNFRSF1B, TNFSF13, TNIP1, TOM1, TPP1, TRIM25, TYK2, TYMP, TYROBP, UNC93B1, VASP, VSIR, WAS, WIPF1, ZNF710, ZYX

Gene set: Complement receptor deficiency
